Compound: PD226631
Species: Homo sapiens
Database: Probes & Drugs

Targets (8):
- PKM (pyruvate kinase M1/2): biochemical pActivity 4.9
- RORC (RAR related orphan receptor C): biochemical pActivity 5.32
- NPC1 (NPC intracellular cholesterol transporter 1): biochemical pActivity 6.5
- FBXO3 (F-box protein 3): biochemical pActivity 4.85
- NPSR1 (neuropeptide S receptor 1): biochemical pActivity 4.6
- FFP: biochemical pActivity 4.4
- RAB9A (RAB9A, member RAS oncogene family): biochemical pActivity 6.9
- PHKA2 (phosphorylase kinase regulatory subunit alpha 2): biochemical pActivity 4.6
